# ZNF597 (zinc finger protein 597)

Organism: Homo sapiens
Source: ChEA3 tissue library, lymphatic
Content: genes co-expressed with the factor in samples of this tissue

Co-expressed genes (300):
FAM169A, KLHL28, TMEM216, RPS26P21, FYTTD1, EXOC8, UBE3B, ABHD18, RAPGEF6, TSPAN31, USPL1, GPR174, MARS2, RP11-526D8.11, IL2RG, RAB8B, SH3GL1P1, AQR, ZNF81, KPNA1, CBLB, RP11-23J18.1, RNF4, ARL14EP, TES,
RP11-254B13.4, PIGM, CTD-3214H19.4, BORCS5, RP11-43D4.2, SCYL3, GIT2, TLDC2, TSPYL4, IPCEF1, ZBTB9, LIN52, RTKN2, ZNF134, TNFSF11, UEVLD, MAPK1IP1L, RNF34, ABHD15, USP47, KBTBD2, LEKR1, SUMO4, NCOA2, ZNF304,
ZFP36L1, TRGC1, TTLL10, C5orf22, RP11-217O12.1, CEP83, LRRFIP1, TIAM1, TMEM41B, RNF138P1, CASS4, DLX6, GPR68, C16orf54, ARMC8, ZMYM5, JMY, EMSY, TBC1D31, EYA3, TADA1, LDHAL6CP, RIMOC1, FARS2, STK17B,
EMBP1, ZNF568, IL17RE, IST1, TTC31, TRGV9, FAM120B, CSTF1, RP3-499B10.3, SLC61A1, ACTG1P14, TXK, STK26, FXYD5, ZSCAN21, DDI2, MTMR8, SAMTOR, CD47, PLEKHN1, BROX, ZBTB33, FRS2, SWT1, RP11-694O4.1,
PROSER1, YWHAZ, LIF, SENP7, TMEM229B, BIN2, ARID4B, TYW5, SENP5, PTPN4, PSMD10, RP4-742C19.12, RAB3IP, C1GALT1, DCPH1, RP11-266L9.4, LRTM1, RP13-1056D16.2, CDC42SE2, UBIAD1, NCOA7, INPP4B, C11orf65, MOB3A, SERINC1,
XCL1, ZNF615, RP5-1009N12.1, TMEM39A, HELZ, ACP6, ASB8, MFSD1P1, SUCLG2P4, AC000367.1, HMGN1P14, SNAI3, MRPL53P1, CMTM6, DAZAP2, TAPBP, WDFY2, SLC4A10, MAML2, CNOT9, MTND5P2, ABHD13, CACNB1, AC006033.22, RAB11FIP1,
MAST4, RP11-24B13.2, GREM1, TOR1A, IFNL1, PCID2, CBLL1, MGAT4A, CD58, BTBD9, ACTG1P23, TEC, MYNN, STK38, EXOC2, KLRB1, ZSCAN26, LYPD4, EMP3, RUNX2, ST8SIA1, SLC35D1, SCIN, AC013264.1, WDCP,
OR7E7P, C3orf49, GPR18, CCR6, RNF168, DNAJC16, COMMD3-BMI1, CRACR2A, GALC, UPRT, OR7M1P, ATF7IP2, POLH, TOX4, TDP1, GGNBP2, TRGV7, ALKBH1, NSUN4, ARL6IP5, CALHM2, AHI1, CATSPER1, TRIM21, HACD4,
SLC60A2P1, RPL7AP60, SUMO1P3, PRDX3P1, APOBEC3D, RHOXF2B, ZNF764, EML4, FABP2, ZNF200, MBNL1, MTND2P8, PEX12, MLLT3, NFXL1, ZC3H11B, B3GNT7, FUT7, IL27RA, AK3P5, ANKRD12, RGL4, HIF3A, PAK2, PIM2,
ACTBP1, GIMAP7, ARHGEF3, USP8, ATP5F1EP2, BCAS2P2, MRFAP1L1, SH2D1B, STAT4, SPDYE21, XIAP, MARCHF6, DCAF1, PRRG3, RP11-705C15.2, ARHGAP15, ZNG1E, MIXL1, ARIH1, BTN3A2, CD200R1, KCNJ2, ZNF613, RPS6KA6, AC006509.7,
CASTOR1, PTGDR, SPATA4, ZNF217, EID3, ZNF630, PRH1, WDR44, CORO2A, NEK8, LDAH, PITPNB, RP11-271C24.3, RP11-154D6.2, RP11-16E23.4, PCIF1, IFITM1, MYOG, GIN1, MAML1, NCALD, TNFSF13B, KCTD7, TRGV10, BMAL1,
ARCN1, DCUN1D1, SNAP29, RP3-497J21.1, RNF214, ZBTB8OSP2, GIMAP2, KRT86, DTX2P1, DHX35, RARG, SBNO1, DUSP11, MPZL3, JAGN1, SF3A3P2, TRIM13, SPN, ATPSCKMT, ZNF574, ZNF688, TRDC, CTB-75G16.1, KIT, TAF3
